Disease: autosomal recessive nonsyndromic deafness 109
Species: Xenopus tropicalis
Database: Alliance of Genome Resources disease annotations
Description: An autosomal recessive nonsyndromic deafness characterized by bilateral congenital severe to profound sensorineural hearing loss and vestibular dysplasia without balance or movement issues that has material basis in homozygous or compound heterozygous mutation in the ESRP1 gene on chromosome 8q22.1.
Identifier: DOID:0111639
Synonyms: autosomal recessive deafness-109; DFNB109; ESRP1-related condition; HEARING LOSS, AUTOSOMAL RECESSIVE 109
Parent terms: is a autosomal recessive nonsyndromic deafness
Evidence codes: IEA electronic annotation

Associated genes (1):
- esrp1 (epithelial splicing regulatory protein 1): implicated via orthology, IEA based on ESRP1 (Hsa)
